SLC35D2
Homo sapiens, miEAA, miRTarBase mature

microRNAs (17):
hsa-miR-193b-3p, hsa-miR-26b-5p, hsa-miR-3123, hsa-miR-34b-3p, hsa-miR-3614-5p, hsa-miR-3929, hsa-miR-4478, hsa-miR-451b, hsa-miR-485-5p, hsa-miR-5690, hsa-miR-6500-3p, hsa-miR-6746-5p, hsa-miR-6771-5p, hsa-miR-6828-5p, hsa-miR-6884-5p, hsa-miR-7977, hsa-miR-98-5p
